Organism: Homo sapiens
Source: Probes & Drugs

Targets (7):
- PRKAA1 (protein kinase AMP-activated catalytic subunit alpha 1): activator; drug target
- PRKAA2 (protein kinase AMP-activated catalytic subunit alpha 2): activator; drug target
- PRKAB1 (protein kinase AMP-activated non-catalytic subunit beta 1): activator; drug target
- PRKAB2 (protein kinase AMP-activated non-catalytic subunit beta 2): activator; drug target
- PRKAG1 (protein kinase AMP-activated non-catalytic subunit gamma 1): activator; drug target
- PRKAG2 (protein kinase AMP-activated non-catalytic subunit gamma 2): activator; drug target
- PRKAG3 (protein kinase AMP-activated non-catalytic subunit gamma 3): activator; drug target

Compound: acadesine
